ZNF609 (zinc finger protein 609)
Homo sapiens, ChEA3 tissue library, circulatory

Content: genes co-expressed with the factor in samples of this tissue

Co-expressed genes (300):
KDM2A, PRRC2B, FBXL7, CDC42BPB, CRAMP1, SRCAP, ARHGAP31, MED12, BAZ2A, DCAF7, CTNND1, WWC3, CHD3, UBN1, ZNF618, LAMB1, SMARCA4, LUZP1, MAML1, MAML3, PLCG1, FGD5, HSPG2, RPS6KA2, RAPGEF1,
LATS2, DOCK6, DAB2IP, ZSWIM8, MLXIP, ANKHD1-EIF4EBP3, HIP1, GTF2I, NYNRIN, KDM3B, PHF8, SMCR8, NOMO3, ARHGAP17, ARAP3, WASF2, SHROOM2, ADD1, FAM193A, CDH5, AC255361.1, TAOK2, RNF111, PRRC2A, NSD1,
TIE1, DCHS1, VWF, PHF2, RGS12, DNM2, LARP1, CCDC88C, ZNF496, ARHGEF37, ZFYVE26, IP6K1, ZSWIM4, KMT2D, STAT5B, NID1, SEC14L1, ZBTB40, AP2A2, ZMYM3, GNAI2, CDC42BPA, SELENON, CIC, ANGEL1,
NOTCH1, ECE1, PBX2, FBLIM1, NUMA1, KIAA1671, NHSL2, SHROOM4, RGP1, MED1, TRRAP, TRAF7, TECPR2, ORAI2, IPO9, MAP3K3, ZC3H7B, MEX3A, ARHGAP23, DENND4B, GARRE1, COL18A1, MTMR10, LRRC37A17P, JCAD,
ZZEF1, ANKS1A, ZNF346, BMP6, PEAR1, SLC35E2B, APP, FLI1, TLE3, LDB1, ELF4, EP300, MAP3K11, CREBBP, CTTNBP2NL, RNF44, ZMYND8, TSPAN14, MLLT6, REPIN1, TSC2, CARD6, PCGF3, FAM43A, ATXN1L,
PECAM1, TCF12, CHD4, ARRB1, TNFRSF21, TTYH3, EPHB4, FAM120A, RHOJ, PLXND1, WWTR1, DYSF, DCAF12L1, SOX13, ERG, HDAC7, CTBP2, ASAP1, ZNF142, PLXNA2, TVP23C-CDRT4, SMARCC2, PRAG1, RERE, TAMALIN,
SHE, ZNF521, HCFC1, CBL, ZNF592, EPHB2, EIF4G2, DCAF5, GTPBP1, F2R, EPAS1, MYRIP, SH3PXD2B, ADCY4, PUM1, RAB15, VWFP1, UBAP2L, SNX19P3, PREX1, BTBD7, BCR, SRRM2, ZFYVE1, SH3D19,
CTDSP2, ZKSCAN1, ZNF318, MSL1, GAB2, RALGAPA2, SH2B3, EXTL3, ARHGEF10, SLC23A2, PRICKLE1, ZNF710, TBC1D16, FAM171A1, DIP2A, NINL, SIPA1, ERAP1, MVB12B, ADAR, SPNS2, ARHGEF7, PACS2, ANKRD17, SPTAN1,
SETD5, WDTC1, SOX7, BRPF3, PTPN23, THSD1, GRAPL, RFX7, EFCC1, PDGFB, FLT4, SRGAP2, DOCK1, ADAM15, ROBO4, GRAMD1A, KMT2B, PI4KA, TGFBRAP1, CARM1, BEND7, EHMT1, ARVCF, CEP68, ZNF532,
NISCH, UPF1, CAVIN2, SLC45A3, NBEAL2, PRMT2IP, RAB43, FRMD4A, WASF3, DCAF8, SNX19P2, NRP2, SEC24C, MMRN2, EIF4BP7, XPO7, SLC5A4, JADE3, BRD3, TXNDC5, MID2, MTSS2, PIK3C2B, EPN2, BAHD1,
ATN1, FBXL19, POM121, KIAA1549, SRPK2, SWAP70, GTF3C4, YEATS2, ADAMTS7P1, STAB1, KHNYN, CCNJL, ZBED3, HERC2P2, PDPR, TRAK1, INPP5D, MAU2, EEF2, ZNF629, GLYR1, HTR1B, NOS3, CASC3, TNFRSF10B,
CABLES1, HOXA11, CD93, GLI3, CTD-2545G14.7, MAST4, TRAPPC9, RASIP1, IGF2BP2, RBMS2, ABCA3, DOCK9, MDFI, CUL9, FAM53C, KIF13B, MLLT1, TSPAN9, NCOA4, NRROS, PPP1R16B, GIPC3, USP48, ASH2L, CLEC16A
